Organism: Homo sapiens
Source: Harmonizome dataset Pathway Commons Protein-Protein Interactions
Set type: interacting protein
Association: protein-protein associations from low-throughput or high-throughput protein-protein interaction data
Measurement: association by data aggregation

Genes (4):
- NRF1 (nuclear respiratory factor 1)
- UBC (ubiquitin C)
- UBE2D1 (ubiquitin conjugating enzyme E2 D1)
- UBE2D2 (ubiquitin conjugating enzyme E2 D2)

Gene set: EI24
etoposide induced 2.4. This gene encodes a putative tumor suppressor and has higher expression in p53-expressing cells than in control cells and is an immediate-early induction target of p53-mediated apoptosis. The encoded protein may suppress cell growth by inducing apoptotic cell death through the caspase 9 and mitochondrial pathways. This gene is located on human chromosome 11q24, a region frequently altered in cancers. Alternative splicing results in multiple transcript variants. Pseudogenes of this gene have been defined on chromosomes 1, 3, 7, and 8. [provided by RefSeq, Feb 2014] (NCBI Entrez Gene Database, 9538)
Link: http://www.ncbi.nlm.nih.gov/gene/9538
